Gene set: peripherin
Species: Homo sapiens
Database: Harmonizome dataset GeneRIF Biological Term Annotations
Description: A type of intermediate filament, typically made up of one or more of the proteins vimentin, desmin, glial fibrillary acidic protein (GFAP), and peripherin. Unlike the keratins, the type III proteins can form both homo- and heteropolymeric IF filaments. (Gene Ontology, GO_0045098)
Set type: biological term
Association: gene-biological term associations from literature-supported statements describing functions of genes
Measurement: association by literature curation

Genes (7):
RAB7A, INA, SYNC, PRPH, AKT1, PRKCE, PRPH2
